Organism: Homo sapiens
Source: Harmonizome dataset COSMIC Cell Line Gene CNV Profiles
Set type: cell line
Association: gene-cell line associations by copy number variation of gene across cell lines
Measurement: copy number variation by microarray

High copy number (6):
- SOX11 (SRY-box transcription factor 11)
- NBAS (NBAS subunit of NRZ tethering complex)
- DDX1 (DEAD-box helicase 1)
- MYCN (MYCN proto-oncogene, bHLH transcription factor)
- MYCNOS (MYCN opposite strand)
- LINC00487 (long independently transcribed non-coding RNA 487)

Low copy number (2):
RHD, ESPNP

Gene list: CHP-126
Human neuroblastoma cell line. (BRENDA Tissue and Enzyme Source Ontology, BTO_0005254)
